PMC9811638-Supplementary Data3.xlsx-AA COSMIC-Table SII COSMIC Census Genes TEAD1
Homo sapiens, Enrichr library Rummagene transcription factors

Study: PMC9811638
Set type: gene sets mined from supplementary tables of open-access papers
Resource: https://rummagene.com/

Genes (46):
- AKT3 (AKT serine/threonine kinase 3)
- FLT4 (fms related receptor tyrosine kinase 4)
- CTNNA2 (catenin alpha 2)
- EIF1AX (eukaryotic translation initiation factor 1A X-linked)
- RGS7 (regulator of G protein signaling 7)
- SPEN (spen family transcriptional repressor)
- KEAP1 (kelch like ECH associated protein 1)
- MLLT3 (MLLT3 super elongation complex subunit)
- TLX3 (T cell leukemia homeobox 3)
- EML4 (EMAP like 4)
- A1CF (APOBEC1 complementation factor)
- TRIM33 (tripartite motif containing 33)
- EIF1AY (eukaryotic translation initiation factor 1A Y-linked)
- KMT2A (lysine methyltransferase 2A)
- ARHGAP26 (Rho GTPase activating protein 26)
- ZFHX3 (zinc finger homeobox 3)
- SDHB (succinate dehydrogenase complex iron sulfur subunit B)
- SETD1B (SET domain containing 1B, histone lysine methyltransferase)
- NOTCH1 (notch receptor 1)
- KAT6B (lysine acetyltransferase 6B)
- ZNF384 (zinc finger protein 384)
- MUC16 (mucin 16, cell surface associated)
- UBR5 (ubiquitin protein ligase E3 component n-recognin 5)
- IDH1 (isocitrate dehydrogenase (NADP(+)) 1)
- WT1 (WT1 transcription factor)
- KDM5C (lysine demethylase 5C)
- CARD11 (caspase recruitment domain family member 11)
- PABPC1 (poly(A) binding protein cytoplasmic 1)
- XPC (XPC complex subunit, DNA damage recognition and repair factor)
- SH2B3 (SH2B adaptor protein 3)
- ELN (elastin)
- KDM6A (lysine demethylase 6A)
- CDKN2A (cyclin dependent kinase inhibitor 2A)
- CDH17 (cadherin 17)
- POLG (DNA polymerase gamma, catalytic subunit)
- ERBB4 (erb-b2 receptor tyrosine kinase 4)
- EPHA3 (EPH receptor A3)
- ARID1A (AT-rich interaction domain 1A)
- FOXP1 (forkhead box P1)
- SMO (smoothened, frizzled class receptor)
- PABPC3 (poly(A) binding protein cytoplasmic 3)
- ARID1B (AT-rich interaction domain 1B)
- KDM5A (lysine demethylase 5A)
- MYH11 (myosin heavy chain 11)
- KIT (KIT proto-oncogene, receptor tyrosine kinase)
- MLH1 (mutL homolog 1)
